interleukin-33 binding (GO:0002113)
Mus musculus, miEAA, GO Annotations indirect mature

microRNAs (15):
- mmu-miR-1199-5p
- mmu-miR-3089-5p
- mmu-miR-292a-5p
- mmu-miR-3110-5p
- mmu-miR-3087-3p
- mmu-miR-10b-5p
- mmu-miR-5135
- mmu-miR-339-5p
- mmu-miR-5125
- mmu-miR-804
- mmu-miR-3471
- mmu-miR-1195
- mmu-miR-290a-5p
- mmu-miR-10a-5p
- mmu-miR-706
